Organism: Homo sapiens
Source: Gene Ontology annotations
Aspect: cellular component
Evidence codes: IBA biological aspect of ancestor; IMP mutant phenotype; IPI physical interaction; TAS traceable author statement

Genes annotated directly (3):
- ITGA4: part of, IPI PMID:1542691; TAS PMID:8020569; IBA
- EMILIN1 (elastin microfibril interfacer 1): part of, IMP PMID:18463100
- ITGB1: part of, IPI PMID:1542691; TAS PMID:8020569

GO term: integrin alpha4-beta1 complex
An integrin complex that comprises one alpha4 subunit and one beta1 subunit.
Identifier: GO:0034668
Synonyms: alpha4-beta1 integrin complex; VLA-4 complex
Parent terms: is a integrin complex
